# P-body assembly

Organism: Homo sapiens
Source: Harmonizome dataset GO Biological Process Annotations 2023
Set type: biological process
Association: gene-biological process associations from curated gene annotations
Measurement: association by literature curation

The aggregation, arrangement and bonding together of proteins and RNA molecules to form a cytoplasmic mRNA processing body. (Gene Ontology, GO_0033962)

Genes (12):
ATXN2, DDX6, DYNC1H1, EDC3, EIF4ENIF1, LIMD1, LSM14A, LSM3, LSM4, PATL1, PATL2, RC3H1

Link: http://amigo.geneontology.org/amigo/term/GO_0033962
